Disease: Shwachman-Diamond syndrome
Species: Xenopus laevis
Database: Alliance of Genome Resources disease annotations
Description: A syndrome characterized by exocrine pancreatic insufficiency, bone marrow failure and skeletal abnormalities.
Identifier: DOID:0060479
Synonyms: congenital lipomatosis of pancreas; metaphyseal chondrodysplasia, Shwachman type; pancreatic insufficiency and bone marrow dysfunction; SDS; SDS1; Shwachman-Bodian-Diamond syndrome
Parent terms: is a metaphyseal dysplasia; is a exocrine pancreatic insufficiency; is a lipomatosis; is a Congenital Bone Marrow Failure Syndromes
Evidence codes: IEA electronic annotation

Associated genes (4):
- sbds.S (SBDS ribosome assembly guanine nucleotide exchange factor S homeolog): implicated via orthology, IEA based on SBDS (Hsa)
- efl1.L (elongation factor like GTPase 1 L homeolog): implicated via orthology, IEA based on EFL1 (Hsa)
- sbds.L (SBDS ribosome assembly guanine nucleotide exchange factor L homeolog): implicated via orthology, IEA based on SBDS (Hsa)
- efl1.S (elongation factor like GTPase 1 S homeolog): implicated via orthology, IEA based on EFL1 (Hsa)
